microRNA set: SLC25A5
Species: Homo sapiens
Database: miEAA, NPInter precursor

microRNAs (1):
hsa-mir-26a-1
